Transcription factor: TFDP3 (transcription factor Dp family member 3)
Species: Homo sapiens
Database: ChEA3, GTEx co-expression library
Content: the 300 genes whose expression follows the factor's most closely across GTEx samples

Co-expressed genes (300):
MAGEC2, MAGEA4, LUZP4, MAGEB2, MAGEA3, PPP4R3C, PASD1, MAGEC1, ESX1, MAGEB6, MAGEA1, RBMXL3, TKTL1, TOPAZ1, CTCFL, MAGEA6, DCAF4L1, PRAME, DMRT1, ACTL8, DCAF4L2, MAGEB10, TSPYL6, ANHX, PAGE1,
SSX3, MAGEB1, TRIM60, PAGE5, FMR1NB, PRR23A, SPO11, DAZL, DCAF8L1, PRR23B, TEX101, MEIOSIN, PIWIL2, MAGEB16, TSPY2, CHEK2P2, SMC1B, LINC01148, C18orf63, SYCP3, TRPC5OS, SYCP1, ASZ1, MAGEB3, MAGEA10,
FBXO47, DPEP3, TAF7L, VCX3A, CCNB3, SAGE1, PRDM9, TRIM71, KIAA1210, CCDC172, TDRD1, MEIOB, DMRTC2, C19orf84, ZCWPW1, RNF17, RAD51AP2, MAGEA11, PAGE2, FOXR1, FATE1, DEFB119, MORC1, TDRG1, RBM46,
TEX19, DCAF12L1, TDRD12, STK31, DPPA2, MAJIN, TEX14, CST9L, LINC01019, FOXR2, RBM44, PRND, STAG3, TERB1, C5orf47, HORMAD1, TSPY1, ANKRD31, PNMA6E, OOSP2, MAGEB4, RHOXF2, EZHIP, ISYNA1, DDX43,
ZNF541, DEFB123, TDRD5, OTUD6A, RHOXF2B, CCDC73, NANOS2, DDX4, CMTR1, GLUD2, SSX1, SLC25A31, RTL9, SEPTIN14, BTBD18, DMRTB1, ASB9, PHF8, NR6A1, NPAP1, EPPIN, MOV10L1, FKBP6, CT47B1, KDM1A,
FAM9A, ZNF729, PRDM7, SLC52A3, SYCP2, HERC5, HORMAD2, TSPY10, RAD9B, GSC2, LINC01647, HENMT1, TOMM34, XAGE5, MAGEB18, KDM5B, LINC01692, VCX2, GSTM3, LINC00564, BUD23, LINC02116, EID3, REEP6, LIN28B,
STRN4, SUPT5H, NUP188, CT55, RBMY2FP, REDIC1, ZNF560, FTHL17, KASH5, RBMY1E, TUBB4B, XRCC6, LINC01206, PRRC2A, NAA11, PSMA8, TEX30, LINC01947, WNK3, PRSS38, INCA1, IHO1, LINC01511, WFDC6, KIF24,
SYNGR4, GDPD4, SPATA22, SENP1, KCTD19, IFT122, SERPINA5, MAGEA12, RBMXL2, SBNO1, GGA1, ADAD2, MEIOC, PLEKHG4, HSF2BP, NXF3, TESMIN, WDR62, EXD1, KRABD1, USP26, PRR19, ZPBP2, RAD17, BAG6,
SYCE1, PPM1G, PIWIL1, C1orf146, MEX3B, C2orf78, TSPYL5, LINC00837, TDRD9, LINC01838, KEL, SLC25A3P1, TCAM1P, DNAJC5G, PRR23C, DCAF8L2, SLC6A10P, LINC01030, SCAND3, MAEL, MRGBP, LINC01606, AACSP1, SPDYA, TEX15,
SAYSD1, ZNF473, VCX, TPRX1, CCDC158, BRD8, CETN3, PKMYT1, IFI27L1, CCT2, TERB2, GPR137, NUP210L, SAP130, TKTL2, LDHAL6B, C5orf58, COX8C, TUBA3D, DSCR8, PHF7, BOLL, SRRM2-AS1, KDM4D, BRME1,
AURKC, TUBA3C, HSF5, LINC00879, DNAH8, NLRP4, FBRS, SYCE2, DMC1, TDRD6, DPPA4, TEX12, LINC02096, H2BC1, TRIP12, SHOC1, ATP8B5P, DOT1L, FAR2P1, GLB1L, SRRT, REXO5, WDR87, CRYGC, TGIF2LY,
LINC01203, LINC00567, SYCE3, TBL2, CCDC87, SHCBP1L, C9orf43, RAE1, TTC21A, SPESP1, DBF4B, COX6B2, UTF1, RPL39L, HMGN5, CCDC157, LINC00466, DNAAF8, DNM1P46, FAM228A, LEF1-AS1, SPATA33, PHF13, LINC00554, OOEP
